Organism: Homo sapiens
Source: Harmonizome dataset NURSA Protein-Protein Interactions
Set type: interacting protein
Association: protein-protein associations by co-occurrence of proteins in complexes recovered using IP-MS
Measurement: protein complex by immuno-precipitation followed by mass spectrometry

Genes (7):
- HMG20B (high mobility group 20B)
- GSE1 (Gse1 coiled-coil protein)
- RCOR1 (REST corepressor 1)
- PHF21A (PHD finger protein 21A)
- RCOR3 (REST corepressor 3)
- HMG20A (high mobility group 20A)
- ZMYM2 (zinc finger MYM-type containing 2)

Set: KDM1A
lysine (K)-specific demethylase 1A. This gene encodes a nuclear protein containing a SWIRM domain, a FAD-binding motif, and an amine oxidase domain. This protein is a component of several histone deacetylase complexes, though it silences genes by functioning as a histone demethylase. Alternative splicing results in multiple transcript variants. [provided by RefSeq, Apr 2009] (NCBI Entrez Gene Database, 23028)
Link: http://www.ncbi.nlm.nih.gov/gene/23028
